endocytosis (GO:0006897)
Danio rerio, FishEnrichr library GO Biological Process 2018

Set type: genes annotated to a Gene Ontology biological process

Genes (51):
- dennd1b (DENN domain containing 1B)
- dab2 (DAB adaptor protein 2)
- heatr5b (HEAT repeat containing 5B)
- mertka (c-mer proto-oncogene tyrosine kinase a)
- rab22a (RAB22A, member RAS oncogene family)
- wasb (WASP actin nucleation promoting factor b)
- rhobtb1 (Rho related BTB domain containing 1)
- snx1b (sorting nexin 1b)
- ralbp1 (ralA binding protein 1)
- cdc42 (cell division cycle 42)
- wipf3 (WAS/WASL interacting protein family member 3)
- snx1a (sorting nexin 1a)
- lrp2a (low density lipoprotein receptor-related protein 2a)
- rhov (ras homolog family member V)
- dnajc6 (DnaJ heat shock protein family (Hsp40) member C6)
- csnk1g2b (casein kinase 1, gamma 2b)
- cltca (clathrin, heavy chain a (Hc))
- si:dkey-76b14
- marco (macrophage receptor with collagenous structure)
- si:ch211-133l11
- rhoj (ras homolog family member J)
- dennd1a (DENN domain containing 1A)
- lrsam1 (leucine rich repeat and sterile alpha motif containing 1)
- waslb (WASP like actin nucleation promoting factor b)
- rac3a (Rac family small GTPase 3a)
- wipf1b (WAS/WASL interacting protein family, member 1b)
- ap1b1 (adaptor related protein complex 1 subunit beta 1)
- cltcb (clathrin, heavy chain b (Hc))
- rab5ab (RAB5A, member RAS oncogene family, b)
- wasla (WASP like actin nucleation promoting factor a)
- rac3b (Rac family small GTPase 3b)
- rhoq (ras homolog family member Q)
- pip5k1ab (phosphatidylinositol-4-phosphate 5-kinase, type I, alpha, b)
- pcdh15a (protocadherin-related 15a)
- si:ch73-40a2
- rhoua (ras homolog family member Ua)
- csnk1g2a (casein kinase 1, gamma 2a)
- rhoub (ras homolog family member Ub)
- atp9b (ATPase phospholipid transporting 9B)
- rhobtb2a (Rho related BTB domain containing 2a)
- ocrl (OCRL inositol polyphosphate-5-phosphatase)
- si:dkey-263f15
- heatr5a (HEAT repeat containing 5a)
- tomt (transmembrane O-methyltransferase)
- rhobtb2b (Rho related BTB domain containing 2b)
- cdc42l2 (cell division cycle 42 like 2)
- csnk1e (casein kinase 1, epsilon)
- jmjd6 (jumonji domain containing 6, arginine demethylase and lysine hydroxylase)
- wipf1a (WAS/WASL interacting protein family, member 1a)
- myo7aa (myosin VIIAa)
- wasa (WASP actin nucleation promoting factor a)
